GO term: regulation of B cell activation
Species: Macaca mulatta
Database: Gene Ontology annotations
Description: Any process that modulates the frequency, rate or extent of B cell activation.
Identifier: GO:0050864
Synonyms: regulation of B lymphocyte activation; regulation of B-cell activation; regulation of B-lymphocyte activation
Parent terms: is a regulation of lymphocyte activation
Regulates: regulates B cell activation
Child terms with annotated genes: regulation of B cell proliferation (31); regulation of isotype switching (18); regulation of B cell differentiation (17); negative regulation of B cell activation (15); positive regulation of B cell activation (46)
Aspect: biological process
Evidence codes: IBA biological aspect of ancestor; IEA electronic annotation

Genes annotated directly (1):
- PPP2R3C (protein phosphatase 2 regulatory subunit B''gamma): involved in, IBA

Genes annotated directly: involved in, IEA (5):
- BTK (Bruton tyrosine kinase)
- CD19 (CD19 molecule)
- FCRL3 (Fc receptor like 3)
- IL10 (interleukin 10)
- THEMIS2 (thymocyte selection associated family member 2)

Further genes annotated to more specific terms (68):
CD74, SPI1, NFAM1, SH3KBP1, EPHB2, AHR, TNFRSF13C, TNIP2, TNFSF13B, PCID2, RC3H1, TYROBP, TFRC, CTLA4, MMP14, CD38, LAPTM5, PARP3, CD22, TNFAIP3, TP53BP1, TNFRSF13B, IL6, SLC15A4, MAD2L2,
CD81, COMMD3, TNFRSF21, MZB1, MSH2, NCKAP1L, PAXIP1, SUPT6H, SYK, IKZF3, SFRP1, BCL2, TNFSF13, ZFP36L2, FOXJ1, NFATC2, PMS2, TNFSF12, BANK1, TAPBPL, KMT5C, ATM, CD320, SAMSN1, ZFP36L1,
SASH3, VAV3, RIF1, MLH1, CD300A, TLR9, INPP5D, IRS2, HMCES, NOD2, GPR183, PTPRC, DDRGK1, LOC114678803, XBP1, TGFB1, SHLD1, ATP11C
